# SIM2 (SIM bHLH transcription factor 2)

Organism: Homo sapiens
Source: ChEA3, Enrichr query co-occurrence library
Content: the 300 genes that most often appear with the factor in gene lists submitted for enrichment analysis

Co-occurring genes (299):
PTP4A3, PITX1, AURKB, CXCL10, OSER1, KIF26B, FOXA1, TINAGL1, MRTFA, MLF2, GATA3, ALDH1A3, TBX3, MECOM, COL12A1, NR2F2, BHLHE40, NPRL3, EGR1, ATF3, FOXC1, LRIG1, SFRP1, DLEC1, CYP1B1,
GDF15, SIX1, ADM, PITX2, LPAR1, SGK1, SOX9, COL1A1, FOS, MSX2, CELSR1, WNT5A, PLPPR3, ANK1, EGFR, PAX9, CCN1, ZBTB16, ID4, PTGS2, EFNA5, ZIC2, MAFB, PCDH7, HOXC6,
THBS1, EBF3, KLF4, FGFR2, IRX3, WNT7B, FN1, FOXQ1, BMP2, LEF1, CADM1, KCNMA1, LHX2, PRDM16, STC2, PXDN, COL5A1, NCOA3, TBX1, EFEMP1, VCAN, EBF2, CXCL12, CDH2, CPA4,
HOOK2, DDR2, NPAS2, SOX11, ASIC2, IGFBP3, ADAMTS1, HHAT, PPARG, CXXC1, ADAM12, BDNF, ONECUT2, HOOK1, TFAP2A, MEST, MEIS2, EGR2, NTRK2, ZIC1, NFIA, IRS2, LIFR, ARNT2, ZFHX3,
FZD9, CDKN1A, SERPINE1, NR4A2, CNTN1, VSIG2, COMP, SDK1, NFIX, UNC5B, FOXD1, TBX15, PHLDA1, ANGPTL4, FANCA, PAX6, AKAP12, DUSP6, CYP26B1, EBF1, CCN2, MMP9, FOXF2, NPTX1, POLR2D,
GLI2, TGFBR3, C1QTNF1, NR2F1, SFRP2, TBX2, GPRC5A, DLX1, PDK4, FGFR1, MYLK, INHBB, WT1, PENK, BCL11A, LAMC2, EGLN3, RUNX1, GATA6, CCND1, INHBA, SAMD5, DDIT4, BMP4, SPOCK1,
TNC, HOXC4, EYA2, EYA4, CHD6, GATA2, SULF1, GREM1, CACNA1A, MNX1, PCDHB16, KRT19, DUSP12, GFRA1, HOXB9, MKI67, HOXB3, EGR3, SIX2, CEMIP, IGFBP5, TGFBI, MME, DLX2, OSR2,
RET, DUSP4, TBX18, NFIB, SLC7A11, KIT, ATOH8, COL18A1, NTN1, FST, LOX, BMPR1B, PTX3, NFE2L3, TWIST1, MYC, ID1, PDGFRA, SALL1, SEMA6D, PLPP3, NAV2, LGALS12, HOXC10, HMGA2,
THBS2, NPPC, HOXD10, CDH11, MAF, PRDM1, NFATC1, AFF3, TMEFF2, LOXL2, SERPINB8, CASZ1, SOCS2, SULF2, FOSL1, SATB2, SLC6A2, SOX4, FBN2, EN1, RUNX1T1, CDKN2A, TENM4, TNFAIP2, ANO1,
LMX1B, PPP2R2C, DUSP5, NDNF, COL11A1, PTN, ACTA1, HAS2, SGK3, ALX4, BMPER, NPTX2, IGF2, EPCAM, TFAP2C, DSP, APOD, PKDCC, PMEPA1, SLC4A4, CSTB, GBX2, MN1, IRX5, POPDC1,
OTX1, FOXF1, NR5A2, BMP7, ZFHX4, EN2, FOXC2, HOXB6, PAX2, FGF13, SHANK2, RORA, NRN1, CACNA2D3, KRT7, TRIB3, SHOX2, MSX1, RHOU, TSPAN8, MEIS1, NDRG1, LIMCH1, LTBP1, ID3,
CDH15, DCN, COL2A1, PKN1, CTHRC1, KRT8, EPHB2, ANPEP, KLHL29, HAPLN1, GDNF, HOXC8, SOX6, COL4A1, MMP3, ELAVL2, ESR1, PTGIS, NR4A3, HOXA5, NTM, RCAN1, LTBP3, RGS2
